Gene set: BIOCARTA_THELPER_PATHWAY
Species: Homo sapiens
Database: MSigDB 2026.2.Hs, BioCarta pathways
Description: T Helper Cell Surface Molecules. T helper cells play an essential role coordinating the activities of other parts of the immune system, including B cells, cytotoxic T cells, macrophages and other cells. The crucial nature of helper T cells in the normal immune response is demonstrated by the severe immune deficiency associated with the HIV-induced helper T cell depletion. To communicate with other cells, helper T cells express a range of cell surface molecules, a few of which are illustrated in this figure. Like all T cells, helper T cells express T cell receptors complexed with the CD3 proteins that are responsible for the recognition and response of the cell to specific antigens. CD4 is commonly used as a marker for helper T cells, in contrast to cytotoxic T cells, which express CD8. CD4 is used by HIV to gain cell entry, as well as the CCR5 chemokine receptor. Thy1 provides a more general cell surface antigen used to identify both T helper and cytotoxic T cells. CD28 provides a costimulatory signal in association with the activation of the T cell receptor complex by an antigen presenting cell that is required for the T cell to become activated. Adhesion molecules on the surface of T cells assist in their interaction with other cells. LFA-1 binds to its ligand ICAM-1 in a variety of cells and T cells themselves also express ICAM-1. The CD45 protein tyrosine phosphatase dephosphorylates factors in the pathways involved in B cells and T cells activation. Although CD45 is required for T cell receptor activation, exclusion of CD45 from the local membrane region near the T cell receptor appears important for efficient T cell activation. Helper T cells can be subdivided further into Th1 and Th2 cells, distinguished by their response to different antigens, differing cytokine expression and expression of different chemokine receptors CD2 is required for efficient helper T cell maturation and stimulates their differentiation, but does not select for a specific increase in Th1 or Th2 populations of cells.

Members (12):
CD2, CD247, CD28, CD3D, CD3E, CD3G, CD4, ICAM1, ITGAL, ITGB2, PTPRC, THY1
